microRNA set: THUMPD3
Species: Homo sapiens
Database: miEAA, miRTarBase mature

microRNAs (24):
hsa-miR-4445-3p, hsa-miR-2355-5p, hsa-miR-4438, hsa-miR-615-3p, hsa-miR-3924, hsa-miR-6750-5p, hsa-miR-3185, hsa-miR-377-5p, hsa-miR-7151-3p, hsa-miR-23a-3p, hsa-miR-627-3p, hsa-miR-23b-3p, hsa-miR-130a-5p, hsa-miR-23c, hsa-miR-93-3p, hsa-miR-6822-5p, hsa-miR-4470, hsa-miR-5584-5p, hsa-miR-655-5p, hsa-miR-548al, hsa-miR-125b-5p, hsa-miR-6086, hsa-miR-3119, hsa-miR-9500
